Organism: Rattus norvegicus
Source: Gene Ontology annotations
Aspect: biological process
Evidence codes: ISO sequence orthology

Genes annotated directly (1):
- Lacc1 (laccase domain containing 1): involved in, ISO

Further genes annotated to more specific terms (94):
Stat3, Parp1, Gpd1, Me1, Hnf1a, Slc4a4, Aldob, Hsd11b1, Esrrb, App, Prkaa2, Arnt, Cbfa2t3, Hdac4, Htr2a, Actn3, Eno1, Prkn, Mir1a-1, Nqo1, Vcp, Dnajc30, Adcy10, Trem2, Ddit4,
Ier3, Il3, Mir1, Tafazzin, Sirt6, Prkaca, Trex1, Me2, Eif6, Hif1a, Tigar, Mtch2, Macroh2a1, Prkaa1, Sirt1, Ogt, Mlxipl, Slc4a1, Tspo, Mir675, Prxl2c, Prkag2, Zbtb20, Mif, Pfkfb1,
Trim63, Ins2, Ppargc1a, Entpd1, Ppp2ca, Flcn, Atp5if1, Zbtb7a, Nupr1, Arl2, Jmjd8, Prkag3, Src, Pfkfb3, Dnm1l, Myc, Tmsb4x, P2rx7, Slc2a6, Gck, Ndufc2, Ifng, Myog, Prkag1, Uchl1,
Ep300, Fdx1, Pid1, Tp53, Fbp1, Igf1, Sphk2, Antkmt, Atpsckmt, Fis1, Git1, Psen1, Il4, Ncor1, Bend3, Insr, Ppara, Map2k1, Slc25a12

GO term: regulation of purine nucleotide metabolic process
Any process that modulates the frequency, rate or extent of purine nucleotide metabolic process.
Identifier: GO:1900542
Synonyms: regulation of purine nucleotide metabolism
Parent terms: is a regulation of nucleotide metabolic process
Regulates: regulates purine nucleotide metabolic process
Child terms with annotated genes: regulation of purine nucleotide catabolic process (60); regulation of purine nucleotide biosynthetic process (25); negative regulation of purine nucleotide metabolic process (33); positive regulation of purine nucleotide metabolic process (43); regulation of NADP metabolic process (8); regulation of NAD metabolic process (2); regulation of ATP metabolic process (86)
